# DENDRITIC CELL CD16POS BLOOD

Organism: Homo sapiens
Source: SignatureDB (Staudt laboratory)

Genes (42):
- ADM
- ARRB1
- BCL2A1
- BLVRA
- CALML4
- CDC42EP3
- CLCF1
- CLIP4
- COTL1
- EPB41L3
- FCGR3B
- FOXO1
- GBP5
- GPR137B
- HMOX1
- IL15
- LOC100507054
- MARCKS
- MRAS
- MS4A7
- MYO1G
- NEAT1
- NEFH
- P2RY13
- PFKFB4
- PTGER2
- RIN2
- SAMD4A
- SAT1
- SERPINA1
- SIGLEC10
- SLA
- SLC7A7
- SMAD1
- SPRED1
- SRXN1
- TCF7L2
- TIAM1
- TLR8
- TUBA4A
- UBASH3B
- ULK2
